microRNA set: GO0014731 spectrin associated cytoskeleton
Species: Homo sapiens
Database: miEAA, miRWalk GO mature

microRNAs (23):
hsa-miR-124-3p, hsa-miR-877-3p, hsa-miR-148b-3p, hsa-miR-9-5p, hsa-miR-423-5p, hsa-miR-193b-3p, hsa-miR-320a-3p, hsa-miR-192-5p, hsa-miR-26a-5p, hsa-miR-320b, hsa-miR-331-3p, hsa-miR-335-5p, hsa-let-7a-5p, hsa-miR-423-3p, hsa-miR-93-5p, hsa-miR-589-3p, hsa-let-7e-5p, hsa-miR-615-3p, hsa-miR-1301-3p, hsa-miR-34a-5p, hsa-miR-215-5p, hsa-miR-342-3p, hsa-miR-195-5p
